GO term: adenosylmethionine decarboxylase activity
Species: Drosophila melanogaster
Database: Gene Ontology annotations
Description: Catalysis of the reaction: S-adenosyl-L-methionine + H+ = S-adenosylmethioninamine + CO2.
Identifier: GO:0004014
Synonyms: adenosyl methionine decarboxylase activity
Parent terms: is a carboxy-lyase activity
Aspect: molecular function
Evidence codes: IBA biological aspect of ancestor; IEA electronic annotation; ISS sequence or structural similarity

Genes annotated directly (1):
- SamDC (S-adenosylmethionine decarboxylase): enables, IEA; ISS; IBA
